# cyclic nucleotide transport

Organism: Macaca mulatta
Source: Gene Ontology annotations
Aspect: biological process
Evidence codes: IEA electronic annotation

The directed movement of a cyclic nucleotide, any nucleotide in which phosphate group is in diester linkage to two positions on the sugar residue, into, out of or within a cell.

Genes annotated directly (1):
- ABCC1 (ATP binding cassette subfamily C member 1): involved in, IEA

Further genes annotated to more specific terms (8):
ABCC4, ABCC5, LRRC8A, LRRC8B, LRRC8C, LRRC8E, SLC19A1, SLC46A2

Identifier: GO:0070729
Parent terms: is a nucleotide transport
Child terms with annotated genes: cAMP transport (2); cGMP transport (1); cyclic-GMP-AMP transmembrane import across plasma membrane (6)
